Organism: Homo sapiens
Source: Probes & Drugs

Targets (12):
- PTGS1 (prostaglandin-endoperoxide synthase 1): biochemical pActivity 8.29
- SLC6A4 (solute carrier family 6 member 4): inhibitor; biochemical pActivity 8.8; drug target
- PTGS2 (prostaglandin-endoperoxide synthase 2): biochemical pActivity 8.51
- HTR3B (5-hydroxytryptamine receptor 3B): partial agonist; biochemical pActivity 8.43
- HTR5A (5-hydroxytryptamine receptor 5A): antagonist; biochemical pActivity 6.66
- HTR6 (5-hydroxytryptamine receptor 6): antagonist; biochemical pActivity 6.48
- HTR1A (5-hydroxytryptamine receptor 1A): agonist, partial agonist; biochemical pActivity 7.82; cellular pActivity 8.02; drug target
- HTR1B (5-hydroxytryptamine receptor 1B): partial agonist; biochemical pActivity 7.48
- SLC6A2 (solute carrier family 6 member 2): blocker
- HTR7 (5-hydroxytryptamine receptor 7): antagonist; biochemical pActivity 6.35; cellular pActivity 7.58
- HTR1D (5-hydroxytryptamine receptor 1D): antagonist; biochemical pActivity 5.4
- HTR3A (5-hydroxytryptamine receptor 3A): partial agonist; biochemical pActivity 8.43

Compound: VORTIOXETINE
